flotillin complex
Rattus norvegicus, Gene Ontology annotations

A protein complex that contains flotillin-1 and flotillin-2, and may contain associated proteins. Flotillins associate into membrane microdomains resembling caveolae.

Identifier: GO:0016600
Parent terms: is a plasma membrane protein complex; part of caveola
Aspect: cellular component
Evidence codes: IBA biological aspect of ancestor; IDA direct assay; IEA electronic annotation; ISO sequence orthology

Genes annotated directly (6):
- Cdh1 (cadherin 1): part of, IBA; IEA; ISO
- Ctnnb1 (catenin beta 1): part of, ISO
- Ctnnd1 (catenin delta 1): part of, ISO
- Flot1 (flotillin 1): part of, IDA PMID:9858255; IBA; IEA; ISO
- Flot2 (flotillin 2): part of, IDA PMID:9858255; IBA; IEA; ISO
- Sorbs1 (sorbin and SH3 domain containing 1): part of, ISO

Genes annotated directly: part of, IEA; ISO (4):
- Cbl (Cbl proto-oncogene)
- Coro1c (coronin 1C)
- Ctnna1 (catenin alpha 1)
- Slc6a3 (solute carrier family 6 member 3)
